Organism: Homo sapiens
Source: Enrichr library PFOCR Pathways 2023
Set type: genes read from a pathway figure of a published paper
Resource: https://pfocr.wikipathways.org/

Genes (11):
AXIN2, BCL9, DKK1, HDAC1, ILK, MDM2, MMP7, NLK, PIN1, SRC, TCF4

Gene set: PMC4826512 F3
Study: PMC4826512
